# submucosal

Organism: Homo sapiens
Source: Harmonizome dataset GeneRIF Biological Term Annotations
Set type: biological term
Association: gene-biological term associations from literature-supported statements describing functions of genes
Measurement: association by literature curation

Genes (43):
- TAC1 (tachykinin precursor 1)
- CALB2 (calbindin 2)
- COMP (cartilage oligomeric matrix protein)
- FXYD5 (FXYD domain containing ion transport regulator 5)
- KRT19 (keratin 19)
- CDK1 (cyclin dependent kinase 1)
- NES (nestin)
- CCNB1 (cyclin B1)
- LEF1 (lymphoid enhancer binding factor 1)
- HTR3C (5-hydroxytryptamine receptor 3C)
- BDKRB2 (bradykinin receptor B2)
- BIRC5 (baculoviral IAP repeat containing 5)
- VEGFA (vascular endothelial growth factor A)
- HRH3 (histamine receptor H3)
- MUC5AC (mucin 5AC, oligomeric mucus/gel-forming)
- BMI1 (BMI1 proto-oncogene, polycomb ring finger)
- CDH1 (cadherin 1)
- VIP (vasoactive intestinal peptide)
- HTR3E (5-hydroxytryptamine receptor 3E)
- SFTPA1 (surfactant protein A1)
- WNT1 (Wnt family member 1)
- PRKAA2 (protein kinase AMP-activated catalytic subunit alpha 2)
- PDE3A (phosphodiesterase 3A)
- F2RL1 (F2R like trypsin receptor 1)
- CFTR (CF transmembrane conductance regulator)
- PEPD (peptidase D)
- SCN9A (sodium voltage-gated channel alpha subunit 9)
- HTR3D (5-hydroxytryptamine receptor 3D)
- CRP (C-reactive protein)
- CD44 (CD44 molecule (IN blood group))
- TP53 (tumor protein p53)
- TJP1 (tight junction protein 1)
- TFF3 (trefoil factor 3)
- NPY2R (neuropeptide Y receptor Y2)
- BDKRB1 (bradykinin receptor B1)
- SNCA (synuclein alpha)
- IL13RA1 (interleukin 13 receptor subunit alpha 1)
- CXCL9 (C-X-C motif chemokine ligand 9)
- MUC2 (mucin 2, oligomeric mucus/gel-forming)
- CDKN1A (cyclin dependent kinase inhibitor 1A)
- TRPV1 (transient receptor potential cation channel subfamily V member 1)
- KRAS (KRas proto-oncogene, GTPase)
- NGF (nerve growth factor)
